Gene set: Monkeypox virus cowpox A-type inclusion protein
Species: Homo sapiens
Database: Enrichr library Virus-Host PPI P-HIPSTer 2020
Set type: human proteins that interact, or are predicted to interact, with a virus or viral protein
Resource: http://phipster.org/

Genes (301):
ABCC9, ABI1, ABL1, ACBD7, ALB, ANKK1, ANKRD19P, ANKRD23, ANKRD26, ANKRD26P1, ANKRD35, ANKRD36C, ANKRD44, ANKRD46, ANKRD49, ANKRD52, APOA1, APP, ARHGAP17, ARHGEF38, ARHGEF4, ARRB2, ASB11, ASB13, ASB14,
ASB15, ASB16, ASB18, ATM, ATP1B1, ATP5F1A, ATP5F1B, ATP5MC1, ATP5MC2, ATP5MC3, ATP5PD, ATP6V1B1, BAG3, BAG5, BAIAP2, BAIAP2L2, BIN1, BIN3, BIRC5, BRCA1, CALM1, CCM2, CDC23, CDC42BPA, CDC5L,
CDK2, CLIP3, CLTC, COQ7, CRK, CSNK2A1, CTNNB1, CUL1, CUL3, CYC1, DAPK1, DCTPP1, DSP, DYNC1H1, EP300, EPHA10, ESPNL, ESR1, ESRRB, EVPLL, EZR, FANK1, FCHO2, FCN1, FGA,
FGB, FGG, FKBP4, FRMPD4, FTH1, FTH1P19, FTHL17, FTMT, FYN, GABRG2, GINS2, GMIP, GRB2, GRK2, GRK3, GSK3B, H2AC1, H2AC11, H2AC12, H2AC14, H2AC18, H2AC20, H2AC21, H2AC25, H2AC4,
H2AC6, H2AC7, H2AJ, H2AP, H2AX, H2AZ1, H2AZ2, H2BC1, H2BC11, H2BC12, H2BC12L, H2BC13, H2BC14, H2BC15, H2BC17, H2BC18, H2BC19P, H2BC21, H2BC26, H2BC3, H2BC4, H2BC5, H2BC9, H2BW2, H3-3A,
H3-4, H3C1, H4C1, HBB, HBG2, HBM, HBQ1, HBZ, HERPUD2, HES1, HGS, HOXD1, HSPA5, HSPA8, IFIT3, IL12B, IL22, IL6, ILK, ING2, IQCF3, IQCF5, IQUB, ISG15, KALRN,
KCNC4, KCNK1, KCNK7, KCNQ2, KCNV2, KPNA2, KRT9, LRPAP1, LYN, MACF1, MACROH2A1, MAEL, MAX, MEIS3, MEIS3P1, MIB1, MPP7, MRPL47, MSN, NCK1, NEDD8, NFKB1, NFKBID, NUDT12, OGT,
OPHN1, OSBPL1A, P08107, PCF11, PFDN1, PIK3R1, PIK3R2, PIK3R3, PKN3, PLA2G6, PLCB2, PLCB4, PLEKHH2, POTEA, POTEB, POTEB2, POTEF, POTEG, POTEI, POTEJ, POU3F1, PPFIA4, PPP1R12A, PPP1R12B, PPP1R16A,
PPP1R16B, PPP1R2B, PSME3, PTK2, PTK2B, PXN, PYCR1, PYCR2, RAD23B, RBPJ, RGS9, RGS9BP, RHOA, ROCK1, RPL13, RPL23A, RPS27A, RPS3, SCAF8, SCAND3, SDHB, SDHC, SEC61G, SF3A1, SFN,
SGTA, SHROOM1, SIRT1, SMAD3, SNX30, SNX31, SNX6, SPART, SPTA1, SPTAN1, SPTBN1, SPTBN5, SQSTM1, SRC, STAT1, STAT3, STMN4, STX12, STX1A, STX1B, SUMO1, SUMO2, SYNE3, TAF12, TAP2,
TCERG1, TERF1, TERF2, TEX14, TLN1, TMUB2, TP53, TPM4, TRIB3, TSG101, TSN, TSNARE1, TTC7A, TUBA1A, TUBA1B, TUBA1C, TUBA4A, TUBB2A, TUBB4B, UBC, UBD, UBE2D1, UBE2D2, UBE2D3, UBE2G1,
UBE2G2, UBE2QL1, UBE2U, UBL4B, UBL5, UBQLN3, UBTD1, UBTD2, UCHL5, UQCRC1, VCAM1, XPO1, XRCC4, YWHAB, YWHAE, YWHAG, YWHAH, YWHAQ, YWHAZ, ZKSCAN3, ZNF202, ZNF274, ZNF449, ZSCAN23, ZSCAN26,
ZSCAN9
